Gene list: PTPRF
Organism: Homo sapiens
Source: Harmonizome dataset DEPOD Substrates of Phosphatases
Set type: phosphatase
Association: substrate-phosphatase associations from curation of literature and protein informatics databases
Measurement: association by data aggregation
protein tyrosine phosphatase, receptor type, F. The protein encoded by this gene is a member of the protein tyrosine phosphatase (PTP) family. PTPs are known to be signaling molecules that regulate a variety of cellular processes including cell growth, differentiation, mitotic cycle, and oncogenic transformation. This PTP possesses an extracellular region, a single transmembrane region, and two tandem intracytoplasmic catalytic domains, and thus represents a receptor-type PTP. The extracellular region contains three Ig-like domains, and nine non-Ig like domains similar to that of neural-cell adhesion molecule. This PTP was shown to function in the regulation of epithelial cell-cell contacts at adherents junctions, as well as in the control of beta-catenin signaling. An increased expression level of this protein was found in the insulin-responsive tissue of obese, insulin-resistant individuals, and may contribute to the pathogenesis of insulin resistance. Two alternatively spliced transcript variants of this gene, which encode distinct proteins, have been reported. [provided by RefSeq, Jul 2008] (NCBI Entrez Gene Database, 5792)
Link: http://www.koehn.embl.de/depod/showp.php?gene=PTPRF

Genes (4):
CTNNB1, INSR, MET, PTPRF
